Organism: Homo sapiens
Source: Harmonizome dataset DISEASES Text-mining Gene-Disease Association Evidence Scores
Set type: disease
Association: gene-disease associations from automated text-mining of biomedical literature
Measurement: association by text-mining

Genes (1908):
REN, ACE, INS, NPPA, AGT, ALB, NOS3, EDN1, CRP, KNG1, NR3C2, CYP11B2, PGF, EDNRA, LEP, BMPR2, AGTR1, FLT1, POMC, DECR1, DNAH8, HSD11B2, PDE5A, ADM, ACE2,
ADD1, SOD2, WNK4, NPR1, GUCY2C, COG2, WNK1, APOB, GNB3, SERPINE1, MME, AVP, MGAM, IL6, PPARG, PTH, SERPINC1, VWF, TGFB1, NPPB, NPY, MTHFR, EPHX2, CAT, VEGFA,
PLAT, ADRB1, F5, FN1, PLG, SELENBP1, ICAM1, APOA1, TNF, VCAM1, LGALS13, UTS2, IGF1, F2, PAPPA, APOE, DBH, ATP6AP2, NOX4, PTGIR, GPX1, SELP, RETN, CST3, GPX4,
GPX5, CYBA, CYP11B1, ADRB2, HSD11B1, SELE, HMOX1, NR3C1, CABIN1, PPBP, FBXL20, NEDD4L, CRH, F3, MMP9, SCNN1G, NOX1, RGS2, MMP2, GOT2, CALCA, AKT1, CCL2, PTGIS, CD79A,
FOS, SGK1, NPPC, SCNN1B, LPA, PNMT, ENPEP, THBD, PTGS2, ATP2B1, NPR3, PPARA, CSH1, HBA2, GOT1, CYP4A11, CSH2, ADRA1D, SCNN1A, CALM1, CALM2, KCNA5, CALM3, NOTCH1, ADCY2,
KLK1, TAC1, LPL, IL1B, CYP17A1, EDNRB, ERAS, CAV1, STOX1, HTN3, CPB1, ETV3, PROS1, INSR, GGT1, PDZK1IP1, HBA1, ADRB3, TIMP1, HIF1A, FGD1, ALPL, OLR1, ALPG, ALPP,
APLNR, GLS2, PPIG, CYP2J2, TH, GRK4, KDR, SLC6A4, KLHL3, ECE1, SLC12A3, LEPR, TBXAS1, MLX, PPP1R12A, CMA1, CCN2, TNNT2, MPV17, PIGF, KCNJ1, IRX2-DT, CHGA, RAC1, AGTRAP,
ANGPT1, BDKRB2, FTL, RAC3, TBXA2R, FTH1, WNK3, HTN1, HLA-G, SPP1, IRS1, TRPC6, BBS2, NOS2, CD4, CALCRL, F2R, GHRL, SHBG, HPR, LNPEP, GCM1, RCHY1, KCNMB1, ADRA2B,
HP, F8, EPO, MPIG6B, DUOX2, B2M, DUOX1, NPHS1, SLC8A1, EDN3, ARHGEF12, F7, CTH, AMBP, TF, ATP1A1, ADAM12, DPP4, ACVRL1, IGFBP1, TRPC1, RPS19, PON1, NPS, PRRC2A,
GJA1, KCNJ5, SOD3, STK39, TRPC3, TNNI3, HSPA4, PAPPA2, HLA-C, NAMPT, GJA4, KCNMA1, SERPINH1, NFAT5, RAMP2, MMP1, PCNA, ITGA2B, PTGS1, PLN, YME1L1, ROCK1, JUN, GJA5, GCG,
AAAS, NOS1, NEDD4, CASP3, CSN1S1, SLC6A11, SST, VIP, ADD2, CSN3, CCNA2, CORIN, ROCK2, APOH, ATP1A4, PDGFB, AMH, EDN2, HMGCR, ROCK1P1, CYP3A4, RAMP1, PKD1, CASR, COMT,
MAPK3, EDA, APEH, HSD3B1, GRK2, MTOR, SMAD9, SMAD2, MC4R, APOC3, UTS2R, ELN, MGP, OR10T2, TIMP2, AFP, DDAH1, GRB2, PKD1P6, SLC9A3, SLC6A2, NTSR1, CYP4F2, CTF1, PLA2G1B,
PF4, TXNL4B, MYLK, LCN2, KLKB1, CUL3, NTS, PCLAF, RAMP3, GSR, BMP4, AQP2, VDR, OR10K2, IL10, ANGPT2, CBS, ATP11A, CD34, MC3R, TRPV4, COMMD5, KCNK3, FGF2, ACTG1,
ACTB, MPO, SLC12A1, ESR1, OXSR1, APOL1, ANG, TFPI, TRPC4, PRKG1, DDAH2, ADD3, LYZ, NDUFS4, NFATC3, UBE2S, SLC22A6, BAX, CYP1A1, CYP2C9, ADRA1B, NF1, CTBS, LGALS1, GSTA1,
SCARB1, ANXA5, BCHE, TAGLN, SRC, SERPINF2, AFG2A, KL, CLCNKB, PRB3, SULT2A1, HSD17B6, AGTR2, CD36, TNC, GCH1, EGFR, CXCL8, PDGFA, CETP, CACNB2, GAPDH, LDLR, GSTA3, GSTA2,
GSTA4, PRL, PER1, NOX5, AGER, ADAMTS13, STAT3, PRSS8, ERCC6L, TTR, FTO, HMOX2, SCARB2, LAP3, ADRA1A, C3, RGS5, TGFB3, NPHS2, HADHA, ITGAM, NGF, TPH1, NOTCH3, RBP4,
TRPV1, LRSAM1, SERPINA6, TLR4, MIR210, DLL1, PLAC1, MAOA, PER2, ANPEP, ELP1, MYH9, PLA2G7, TRH, HLA-A, TRPM7, FGR, NOTCH4, CADM1, SLC5A4, GJC1, NLRP12, EMILIN1, HLA-DOB, G6PD,
SLC9A1, CYP2D7, EGR1, GNAQ, PIK3C2A, CP, PROM1, DNM2, BMPR1A, HTR1A, MYH6, SELL, CYP2D6, ESAM, F9, RET, TNFRSF1B, VASP, MMP3, LOX, TRPC5, CFH, TXN, SLC2A9, PLCD3,
ATP2C1, RAC2, FBLL1, PRCP, UCP1, DHX15, DDC, DNTT, ULK3, SMAD3, UMOD, OR4F29, KMT2A, IGFBP3, PTGDS, TRPM6, ADRA2A, ERVFRD-1, CDH5, TBK1, TNFRSF11B, BDKRB1, NOSTRIN, LRRC25, SDHB,
CACNA1D, ACVR2A, FABP4, APOA2, RHD, SRPX2, SLC4A8, ELANE, SPTA1, ITGA2, NPTXR, CRHBP, FLNA, SUCLG2, ATP5PF, SEPTIN3, WDFY2, BMP2, ITGB3, APLN, SLC38A4, CLCN3, RNASEH2A, SERPINB2, BMP7,
RNPEP, PPT1, FUT2, UCP2, TMEM38A, ERVW-1, AHR, NT5E, HPGD, AOC3, ZNF652, TRPV5, KCNAB2, SRY, SLC9A5, CD40LG, PLEKHA7, KCNJ13, SLC26A4, PDE4A, FGF1, CYGB, ALDH2, SLC9A2, FBL,
GPANK1, UBE2K, GDF15, HSP90AA1, CABCOCO1, SLC6A1, JAK2, RBMS1, UBR5, IGLV2-8, ACRV1, TRPM4, CYP3A5, VEGFB, ACAP3, P2RY2, PAH, IDH2, MAPK14, ABO, P2RX1, IGF2, MMP14, LATS2, ANXA7,
AHSG, ADM2, OR10K1, APOA5, ODC1, ZNF699, SEBOX, HSPD1, CD59, SLC3A1, CXCL12, NDUFS7, GDF2, TIMP4, RARRES2, SHF, PDE1C, PIH2, FGF5, STYK1, SNRNP70, THBS1, NDUFS3, IL2, SMTN,
ACHE, NCR3, S100A4, CD68, CPB2, GLB1, F12, SECISBP2, HLA-DMA, ATP2B3, SMOX, IL31RA, HAVCR1, SIRT1, ATP2A2, CYP20A1, ABCA1, CYP2B6, PDE4D, IL18, CYP1A2, SPTB, ADAR, GOLPH3, PPP1R14A,
SLCO1B1, PPARGC1A, GSTM1, EPHA4, IGLV2-14, PTK2B, ABCB1, DRD2, KCNN4, OR6B2, GNAS, KLK3, ARL6IP5, ADIPOR1, SLC41A1, CNR1, CAST, ABCG2, KCNQ1, DYNLL1, SLC5A7, CAPN10, SAMD11, FGF23, CREB1,
CLTRN, C5AR1, DAXX, PYY, EIF2AK3, FBN1, SERPINA4, ATP12A, SLC2A5, TGM4, OR10R2, NOVA2, CLIP3, CARTPT, IGLV3-9, LAD1, KLHL21, RHCE, ADIPOR2, UTS2B, BDNF, CFAP74, S100G, ESR2, ATP4A,
TRAPPC9, UNK, UCN, SLCO4C1, HTRA4, GSTT4, GSTT1, PITX1, AMY2A, FADS1, SRF, LST1, COL18A1, TFPI2, KCNA2, KCNE1, MPST, CHD1L, LIPC, PNLIP, TRIP10, NCAM1, GRP, SDHD, MB,
MOGS, SLC9A6, COX5A, GH1, PATE1, DPAGT1, MCAM, COL1A2, IAPP, DCLRE1C, SLC6A7, BRS3, ASS1, LCAT, AIRE, SLC9A9, KCNN3, FDX1, MAEA, STAR, BBS4, CXCL10, LIPG, KISS1, WNK2,
NPR2, ERBB2, KCNK9, TALDO1, MYH11, PRDX5, MIF, NAAA, C1QTNF1, PEG10, FOXJ2, CORT, OSTN, FST, CD63, FRS2, GUCY1A1, SLC6A18, PDE1A, CCR2, PSMC6, FMO3, SLC14A2, TIMP3, ARHGEF16,
EHMT1, GGT2P, ARF3, GATA4, KCNQ5, BGLAP, CYP4A22, TSPO, AGXT2, IL1RN, IDH1, TTN, SMAD6, HBEGF, P2RX4, INHA, ATP8A1, PPARD, EED, CA6, GLTP, TPO, TES, CDAN1, CCDC27,
F11R, SCGB1A1, ACKR5, KLK15, FICD, PTGES, ALOX5AP, CHGB, TNFRSF1A, FOXP3, NFE2L2, SLC2A1, SAR1A, SYNPO, MMP7, RAP2B, FADS2, VCL, FASLG, RAB1B, MMD, RXFP1, IL4, PTP4A1, HDX,
GLP1R, GP1BA, LIG3, NR1H4, TP53, SERPINA3, PTHLH, VEGFC, HDAC9, TACR3, GIN1, TAP1, ORAI1, STIM1, SLC6A15, HNF1A, CLCNKA, MYOCD, CS, PDYN, OSCAR, SLC24A3, GNA14, DRD1, GPER1,
LRP2, EPAS1, HNRNPK, IDO1, ADORA2B, ALLC, GHR, FBN2, NFATC2, SRI, EZR, AOC2, SMAD7, GPX3, CFD, CACNA1H, RPIA, SLC22A12, LACTB, ACOT7, MIXL1, MAPK8, IRS2, IGLV3-10, ADA,
WAPL, SLC16A2, CYP2C19, SH2B3, EFS, KCNG3, SLC41A2, AKR1B1, ZDHHC23, PEX10, PSG9, OGT, WT1, IGF1R, IL1A, SHD, PPAN, S100B, FABP3, TFRC, GCGR, BSND, SDF4, BLVRA, CYCS,
PCP2, GNA11, FOSB, IGLL5, AQP1, ENG, PDGFRB, NLN, SLC1A5, GSTP1, GNRH1, HMGB1, ID1, CD1C, SCD, MAP3K15, LARS1, CDK11A, CHAT, BBS1, PROK1, C11orf40, ARHGEF1, ABCC9, CYP1B1,
GNA15, DCN, PPIH, HCRT, PAOX, CDKN1C, LRP5, TTLL5, CTSD, BCL2L1, HLA-E, NANP, FGB, ZSCAN1, TGFB2, CLIC1, RYR2, TACR1, ITLN1, ALAD, SAA1, SLC43A2, CCL5, THBS4, AXL,
PDE9A, CRHR1, PAEP, SREBF1, CACNA1C, FABP2, CES1, SOCS3, CTSC, MYOZ2, PLEKHN1, UCN2, PDIA3, EPOR, SERPINA12, PLOD1, TNFRSF14, UCP3, KRT18, UCN3, POU2F3, NAP1L2, CLCN6, SLC16A8, TRIM37,
PRMT1, GUSB, PRG4, KLHL2, DNPEP, AR, ABHD1, GSTM2, HSF1, IL17A, INA, ACP3, CSF2, SLCO1B3, TSPY3, TSPY10, OXTR, HGS, MMP8, PPP1R12C, RYR3, PXDN, SPON1, EFNB2, ENSA,
TLR2, ADRA2C, C19orf33, CHRM3, CCND1, NFKBIA, CHST12, AQP3, NDFIP2, PTGER4, RYR1, DCXR, PLD2, RNGTT, ERF, CD300LG, FKBP1A, SERPINB1, CTRL, SPINT4, TOGARAM2, NUDT12, ZNF716, SLC25A42, AUNIP,
SAMD12, CSGALNACT1, DRD3, CLIC4, NONO, ATP2A3, RXFP4, SH3BP5, ATP2B4, CYP2C8, HCRTR1, NELFE, RABAC1, GRHL1, SLC38A1, NEFH, CDKN2A, SCAI, ADHFE1, CCN3, LMNA, PAX2, FGF21, PON2, NFYB,
HSPA1A, TOR2A, PZP, RETNLB, TPM1, IGLV1-50, DAND5, OMA1, IL2RA, STOX2, USF1, PRKCH, ACTN4, VAV3, DAPK3, SFTPC, CBLN2, ANGPTL6, KCNJ8, SLC26A6, RENBP, MEGF6, ADORA1, MTTP, TPRG1L,
MEN1, KCNJ11, HSD3B2, SLC22A8, ATP2B2, ITGAL, TRIM65, PSMD9, CPA6, CCN1, KCNQ4, HTRA1, SYP, COL5A3, COL1A1, ULK4, MBTPS1, AEN, SLC38A2, CTSB, ZMPSTE24, HES2, MTR, HTR3A, GOSR2,
OR10A4, PARP1, CX3CR1, CLEC3B, GAST, BIRC5, PNOC, FSTL3, TTC34, GABBR1, CFAP299, DHX34, CNOT2, CFB, ATP1B1, PIGA, PLAU, MZF1, PIGN, MLN, ACTA2, ADO, YY1, GZMM, ADAM17,
IGLV5-52, SMAD5, SREBF2, WASF3, SMTNL1, ACO2, PTPN1, SZRD1, GUCY1B1, ZHX2, CCR5, MMP12, AMT, SIGLEC6, SLC7A1, FGA, IGLV1-51, KLHL27, G6PC1, PDXP, MAD2L2, CASP9, ALPK2, VAT1, ILK,
WAC, PGC, SMUG1, PRKN, BBS5, CAMK2G, PFN1, OCLN, GRK5, EPHX1, AVPR1A, CA2, CUTA, SCN7A, ABCG1, CHST3, KLF5, HLA-DRB1, AGRP, PYGB, SOAT1, GAD2, GLS, SLC4A5, PRDM16,
IGLV6-57, PYGL, MAOB, MMP13, HBB, GNB1, PCDHB7, SEC16B, PRAC1, FGFR1, ANKRD37, HRG, NISCH, HTR2A, FBLIM1, PLIN1, XDH, SLC22A3, INPPL1, CLOCK, EGLN3, JAG1, SFTPB, PIDD1, TJP1,
BMP10, TNFRSF25, NUTM1, ARRB1, MARS1, LTF, F2RL1, FOXO1, PLCH2, HLA-B, GCK, TRHR, IGLV1-47, SRR, ANXA3, SLC27A1, PPIA, FKBP4, PKHD1, KHDRBS1, C1QTNF5, HK1, CEACAM8, BCKDHA, ENO2,
HES5, NOXA1, PRKACB, RGS4, HAMP, HAND2, PYGM, PKD2, FCGRT, OR2AG1, CYP4V2, ACSL1, KCNK6, TLK2, HSH2D, MSN, SIRT3, PGRMC1, CGB7, ADCYAP1, CPVL, CDKN1B, CGB5, KYNU, NADK,
FXYD1, MID2, GLA, CALD1, ZFHX3, CYP27B1, BGN, KLHL31, IK, BRD4, KEL, PEX11A, BMP6, MTMR9, STEAP4, CASQ2, SERPINA5, CILK1, SIRT2, SLC22A2, ARL6, PCSK9, LGALS3, HDC, ARHGDIA,
LRBA, NDUFS2, ITPR2, AADACL3, TCF7L2, TGM2, SLCO2B1, ARR3, NR5A1, LEMD1, NSD2, HRAS, WRAP73, RLN2, SERPINB7, MRPS7, TBX1, NOX3, CDH13, ASPH, MN1, CDH1, ADORA2A, HLA-DQB1, PDCD2L,
CSK, CGB3, ANGPTL4, CGB8, FURIN, INTS11, GHRH, FSHR, HPGDS, HMGA2, CHURC1, S100A11, CPN1, RRBP1, FOXF1, CLCA4, DCT, CASP8, GNPDA2, GCOM1, UBAP1, GPR35, PRTN3, CYP19A1, RER1,
KIR3DL2, ANXA1, ANO1, PSMB1, DBNL, CD164L2, GTF2E1, ECE2, TPT1, RALA, PPP1R12B, NSF, FAAH, CTSS, TCF7, ZNF627, CRY2, SLC35F3, INSL4, CLIC3, RPL22, THY1, GSTM5, SLC2A6, HNRNPA1P4,
LBR, SLC22A10, ARG2, CLIP1, XYLT2, IARS1, GAL, ESYT3, LIPE, EGLN1, LRRC38, VKORC1, TSPAN10, ZFR, KIF1B, GC, MYL2, EPHB4, CXCL9, LCK, TERF2, BBS7, ADGRL4, APP, KIN,
CAMK2B, ATF6, SLC4A1, NEUROD1, MARK2, PIK3CD, KRT40, ARRB2, DCTD, NOCT, ERAP1, GET4, GH2, TOP3A, PROC, PNMA1, PDE3A, OSBP, TXNIP, CPT1A, PREP, TIE1, P4HB, DFFB, BECN1,
HTR2B, MKKS, GHSR, CPSF4, CALR, APOLD1, CLDN16, PCYT1A, BRINP2, CAPN13, NDRG1, TMEM18, NPY2R, NPW, RHOA, TRIM39, VAV2, SPR, MARK3, NAA50, VIPR1, TGFBR2, PER3, TBX3, FLNB,
EXOC2, SP1, CX3CL1, SLC16A3, MYEF2, CYP4F3, CD46, VSIG4, KCNK2, AQP4, CLCA2, GRIA1, RAG1, FGF10, SLC4A7, IFNA1, MDK, MNT, SIRT6, GUCA2A, MET, TUBGCP4, PSMG4, RND3, KLRC2,
OXGR1, EIF2AK4, KPNA3, HADH, PMCH, MUC20, TMEM207, ENKUR, HPD, PSG8, SPIN4, A1CF, EDF1, SDC1, HBD, KLRC1, ACRBP, CTNNA3, BEST3, KAT8, ERC1, RHOB, COL8A1, LGALS14, LHB,
MLPH, GNLY, GPS1, PTPRO, TGFBRAP1, RDH13, ABCC2, CHID1, ZFPL1, MMP15, SH3PXD2A, BMP5, SLC38A5, FBXW2, EIF3M, ONECUT3, IGFBP2, UNC5D, SYDE1, APOF, CPS1, CNN2, FBXO32, ISYNA1, PARM1,
TFAP4, GPR135, CTHRC1, LPAR2, CD274, CYP3A7, PEX3, AQP8, MAP2K2, CHIT1, SLC47A1, PSMC5, IL16, NOMO1, SUMF1, HADHB, RGS18, UFL1, TARBP2, APEX1, RERE, AHSP, CFI, WWTR1, GPT,
TBX18, TBCD, DNM1, MOBP, KRT84, MADD, PARVA, CTNNA1, TPSG1, LDHA, NAGS, RAET1E, ABCA3, ADH5, AQP11, LRCH4, PPT2, KIR2DL1, AKR1C3, HSPA1B, EDDM3A, ABR, BHLHE40, ANXA6, THOP1,
IL4I1, BEX1, BEX2, YOD1, TCF21, CPM, CTSA, PDP1, GAA, NEGR1, NCBP1, LBX2, ARSI, DACT3, TRPM3, EDDM3B, ITGA1, KCNS1, MTMR4, ITGBL1, SLAMF8, ACVR1C, UAP1, ERAP2, LYPD6,
LCMT2, SLC41A3, WSCD2, PRR11, KCNF1, EXOSC4, SLC16A5, SLC16A7, HIF3A, SLC27A2, GABRA1, CHD3, SLC27A4, RASL11B, GRIN2C, GRINA, ABCG4, PRAM1, ADCYAP1R1, TNFRSF18, KCNA7, ELMOD2, MED17, CUEDC1, DUSP9,
NR1H2, EPB41L5, AFM, LOC102724852, EGR4, PRDM8, MLC1, BMP1, FERMT1, FBLN1, IL33R, LAIR2, STAB1, KCNS3, KCNG2, MMACHC, MEX3C, AQP7, PSTK, PSG6, ARL5B, CSNK2B, ACR, POU3F4, ADIPOQ,
NELFCD, EGFL7, NUS1, INHBA, VTI1B, BOK, KCNA10, INHBB, RING1, PLTP, GOSR1, COL8A2, VDAC2, PCDH12, KPNA2, ASRGL1, LIMS1, SLC25A13, XRCC6, LVRN, CNTNAP3, GREM1, CAV2, TEAD3, PAM,
BFAR, GYPC, PARD3, LIFR, PCDH18, ERV3-1, CLEC4C, HIF1AN, ADAM30, KCMF1, GALNT13, NALF2, NXPH4, COL4A2, MIR192, CD209, MMP24, SULT1A4, SUOX, TLR3, FCN2, SOX6, SDCBP, SH2B2, INSL3,
EHD4, ABCC5, GATAD1, ASIC1, SLITRK4, MFSD2A, ACADVL, ITIH4, DNAJB11, NDUFAF1, KLF8, KLRC3, INSL6, SLC16A6, CPT2, SLC9A8, GPRC5B, LAMP3, GRID1, GOLGA5, POSTN, TARS1, KRT3, ACADS, POR,
SNX5, SLC6A9, SLC25A3, ZBTB7B, PRDM2, ALOX15B, PLIN2, SLC9B2, SPATA21, RASSF1, SERPINA7, PIGH, SLC30A1, IGSF3, SIAE, MMP17, COMMD1, CYB5A, SRSF2, SERPINI2, ASNS, LY75, CD2, FKBP1C, KCNIP2,
OGN, ACOX2, SLC16A10, CENPB, PDE7A, NECTIN2, C5, DLK1, CLK1, WIPF2, PALD1, KISS1R, APCDD1, ARG1, LOXL3, F2RL3, C1QTNF12, SNF8, KRT7, GALNT15, AOPEP, BTNL9, DLX4, PTAFR, TPST2,
FGF7, GTF2IRD2, FEZF1, HAP1, GATA6, CYP24A1, GGA2, NAB2, MLYCD, MNAT1, CNN3, SLC25A20, FEZF2, MIRLET7E, SLC35A2, ATG16L1, SDHAF2, NEO1, MESD, NTN1, IL13, IFNGR1, RBPJL, ANXA2, FKBP1B,
SSB, MINK1, PTPRE, GADD45A, MCAT, FAS, PSMB6, INMT, PROZ, BANF1, SKIC2, ABCC1, PAX4, SOCS1, SCP2, CD74, BIN2, KAT2B, ARHGAP24, PROKR1, ACADSB, AKT1S1, TRIM21, SIX1, SLC25A18,
ASCL2, PFAS, IDS, SLC13A1, TPST1, TREM1, TRPV2, TXNRD3, TANC2, PROS2P, CR2, SEMA4B, RUNX3, KIF17, TAC3, TSN, VAMP8, ABCB4, KIR2DL3, ATP13A1, PAX3, EXOC7, DNAJB9, CAVIN3, IL15,
MMP28, GCDH, TXNRD1, SENP1, ARHGEF2, GBA1, GGCT, EHD3, P4HTM, TNFSF12, SERPIND1, CHMP5, SERPINE2, LAT, GTF2H5, PLCD1, PDGFC, ISCU, CD8B, CRIPTO, HCCAT5, CDH11, EBAG9, PSMD1, GPA33,
PPM1E, HDAC6, COL15A1, HNRNPAB, SHROOM3, CACNA1G, ITM2A, PIK3R2, AQP9, FCN3, SHC2, TMOD3, NPFF, MRTFA, PNMA6A, SORBS1, SACS, CLNK, TCN2, AQP5, CDA, SHC4, ERN1, IGLV1-36, FLT4,
NR1H3, NDUFA12, MIR26B, DCPS, C7, NOG, URI1, LUZP6, HSPA9, KCNB1, LHCGR, SELENOS, DLGAP2, PLA2G12A, COX4I1, CD47, CD19, POMP, LOXL4, CFHR2, VDAC1, CCT4, SNX1, OTP, LRRTM3,
ACKR3, NFE2L3, SFTPA1, TRPV6, NADSYN1, ETV7, TWNK, ERP44, ATF3, MAPK9, CDIPT, STC1, ALOX5, SERPINA1, GLUL, ANGPTL1, KCNAB1, PDE1B, GEN1, PDIA2, SULT1E1, C4BPA, GPR183, MLXIPL, MMP26,
KCNC4, JUNB, PTEN, MUL1, KCNE5, ACVR1B, SLC24A4, XRCC3, SSX2IP, NID1, TREH, MANBA, YBX1, MATN1, ERCC2, GABRG2, SIGLEC9, GNA12, FIGLA, RHAG, SETD7, FGL2, SLC20A1, BANP, PDLIM1,
KCNC3, MMP16, EGLN2, CCN4, DEFA4, NOXO1, PAK1, TSGA10

Set: hypertension
Persistently high systemic arterial BLOOD PRESSURE. Based on multiple readings (BLOOD PRESSURE DETERMINATION), hypertension is currently defined as when SYSTOLIC PRESSURE is consistently greater than 140 mm Hg or when DIASTOLIC PRESSURE is consistently 90 mm Hg or more. (Experimental Factor Ontology, EFO_0000537)
